Gene set: hfe
Species: Homo sapiens
Database: Harmonizome dataset GeneRIF Biological Term Annotations
Description: hemochromatosis. The protein encoded by this gene is a membrane protein that is similar to MHC class I-type proteins and associates with beta2-microglobulin (beta2M). It is thought that this protein functions to regulate iron absorption by regulating the interaction of the transferrin receptor with transferrin. The iron storage disorder, hereditary haemochromatosis, is a recessive genetic disorder that results from defects in this gene. At least nine alternatively spliced variants have been described for this gene. Additional variants have been found but their full-length nature has not been determined. [provided by RefSeq, Jul 2008] (NCBI Entrez Gene Database, 3077)
Set type: biological term
Association: gene-biological term associations from literature-supported statements describing functions of genes
Measurement: association by literature curation

Genes (39):
PPP1R10 APOE COMT BMPR1A MAPT HJV MTHFR MIR200A ACO1 MIR200C SLC39A14 IREB2 TNF TFR2 FURIN SLC40A1 FTL SERPINA1 HFE B2M CYP2D6 TMPRSS6 PCSK7 TFRC GAST
HBB HLA-A TF PIN1 MIR200B IGF2R CP FTH1 APP CYBRD1 HAMP CCL2 BMP2 UGT1A1
